Gene list: CORL47
Species: Homo sapiens
Database: Harmonizome dataset CCLE Cell Line Gene CNV Profiles
Description: disease: carcinoma, lung small cell (Cell Line Ontology, CLO_0002592)
Set type: cell line
Association: gene-cell line associations by copy number variation of gene across cell lines
Measurement: copy number variation by microarray

High copy number (59):
- PPT1 (palmitoyl-protein thioesterase 1)
- CAP1 (cyclase associated actin cytoskeleton regulatory protein 1)
- NRBF2 (nuclear receptor binding factor 2)
- JMJD1C (jumonji domain containing 1C)
- MFSD2A (MFSD2 lysolipid transporter A, lysophospholipid)
- MYCL (MYCL proto-oncogene, bHLH transcription factor)
- RLF (RLF zinc finger)
- JMJD1C-AS1 (JMJD1C antisense RNA 1)
- MIR1296 (microRNA 1296)
- REEP3 (receptor accessory protein 3)
- OR4F17 (olfactory receptor family 4 subfamily F member 17)
- SERPIND1 (serpin family D member 1)
- EGR2 (early growth response 2)
- ADO (2-aminoethanethiol dioxygenase)
- PI4KA (phosphatidylinositol 4-kinase alpha)
- LINC01002 (long independently transcribed non-coding RNA 1002)
- TSPY8 (testis specific protein Y-linked 8)
- TSPY1 (testis specific protein Y-linked 1)
- FAM197Y2 (family with sequence similarity 197 Y-linked member 2)
- FAM197Y5 (family with sequence similarity 197 Y-linked member 5)
- TSPY3 (testis specific protein Y-linked 3)
- TSPY4 (testis specific protein Y-linked 4)
- GYG2P1 (glycogenin 2 pseudogene 1)
- USP9Y (ubiquitin specific peptidase 9 Y-linked)
- DDX3Y (DEAD-box helicase 3 Y-linked)
- PRKY (protein kinase Y-linked (pseudogene))
- ZNF365 (zinc finger protein 365)
- TTTY20 (testis expressed transcript, Y-linked 20)
- TTTY15 (testis expressed transcript, Y-linked 15)
- AMELY (amelogenin Y-linked)
- TBL1Y (transducin beta like 1 Y-linked)
- TTTY16 (testis expressed transcript, Y-linked 16)
- TTTY12 (testis expressed transcript, Y-linked 12)
- RBMY1A3P (RNA binding motif protein Y-linked family 1 member A3, pseudogene)
- TTTY11 (testis expressed transcript, Y-linked 11)
- TTTY18 (testis expressed transcript, Y-linked 18)
- RBMY3AP (RNA binding motif protein Y-linked family 3 member A, pseudogene)
- TTTY19 (testis expressed transcript, Y-linked 19)
- NPLOC4 (NPL4 homolog, ubiquitin recognition factor)
- PCDH11Y (protocadherin 11 Y-linked)
- GALNTL6 (polypeptide N-acetylgalactosaminyltransferase like 6)
- AP4E1 (adaptor related protein complex 4 subunit epsilon 1)
- DCAF13P3 (DDB1 and CUL4 associated factor 13 pseudogene 3)
- PLAC8 (placenta associated 8)
- COPS4 (COP9 signalosome subunit 4)
- TGIF2LY (TGFB induced factor homeobox 2 like Y-linked)
- LIN54 (lin-54 DREAM MuvB core complex component)
- THAP9 (THAP domain containing 9)
- NUTM2A-AS1 (NUTM2A antisense RNA 1)
- XGY2 (XG Y-linked 2 (pseudogene))
- SRY (sex determining region Y)
- ZFY (zinc finger protein Y-linked)
- RPS4Y1 (ribosomal protein S4 Y-linked 1)
- LINC00278 (long independently transcribed non-coding RNA 278)
- KCNG2 (potassium voltage-gated channel modifier subfamily G member 2)
- SLC66A2 (solute carrier family 66 member 2)
- HSBP1L1 (heat shock factor binding protein 1 like 1)
- TXNL4A (thioredoxin like 4A)
- CTDP1 (CTD phosphatase 1)

Low copy number (221):
OLFM4, LINC00937, ENTPD1-AS1, CC2D2B, PNO1, ETV6, PPP3R1, C7, SH2D4B, DGKH, SSX6P, ZNF630, ZNF592, CR1, CCL20, SLC19A3, XYLT1, B4GALNT3, MFF, MIR5703, IPO8, LINC00941, TM4SF20, SLC19A4P, FLJ13224,
SINHCAF, DDX11, DENND5B-AS1, IRS1, COL4A3, CAPRIN2, DAW1, DMAP1, HS1BP3, ETFBKMT, AMN1, SLC6A9, CCDC24, DENND5B, TMEM53, KIF2C, AGFG1, UROD, MIR5584, KNCN, MKNK1-AS1, LOC151484, GPR55, RPS8, SNORD38A,
SNORD38B, SNORD46, SNORD55, HECTD3, B4GALT2, HPDL, MUTYH, LINC01144, TOE1, MMACHC, PRDX1, CCDC163, AKR1A1, SPHKAP, ARTN, BEST4, BTBD19, PLK3, DYNLT4, EIF2B3, ATP6V0B, KLF17, ARMH1, ATPAF1, TEX38,
MOB3C, MKNK1, EFCAB14-AS1, SNORA75, SNORD20, SNORD82, B3GNT7, SPATA3-AS1, SPATA3, PTMA, C2orf72, PSMD1, HTR2B, LINC00471, NPPC, PDE6D, MIR1471, COPS7B, TEX44, LOC151475, CAB39, RHBDD1, DMBX1, NASP, CCDC17,
DPH2, RPS15AP10, TMEM69, GPBP1L1, KLHL27, GAK, CYP4B1, CYP4Z2P, CYP4A11, TAL1, PDZK1IP1, CYP4Z1, FOXD2, FOXE3, FOXD2-AS1, CMPK1, MIR4777, NUCLEOLIN, ARMC9, DDX11-AS1, NSUN4, FAAH, UQCRH, TSPAN1, LRRC41,
POMGNT1, LURAP1, TSPAN11, ST3GAL3, PTCH2, IPO13, EFCAB14, CYP4A22, LINC00853, ITM2C, SLC16A14, MAVS, RAD54L, CYP4F12, NMUR1, COL4A4, INTS13, ZSWIM5, TESK2, ERGIC2, FAR2, FGFR1OP2, MAST2, MANSC4, MRPS35,
REP15, SP100, FBXO36, SP140, ETFRF1, MIR4302, RASSF8-AS1, SSPN, BHLHE41, TM7SF3, MED21, C12orf71, ECEL1, ERI3, BMAL2, RNF220, HJURP, MSL3B, NEU2, IRAG2, LINC02909, SPP2, OVCH1, MIR5001, EIF4E2,
TIGD1, CHRND, CHRNG, ALPI, SNORC, EFHD1, CYP4X1, LOC100286922, SCARNA5, SCARNA6, SAG, KLHL42, PTHLH, SP110, TRIP12, FRG1BP, RASSF8, DNAI7, GOLT1B, KCNJ13, GIGYF2, LINC00477, STK38L, ARL4C, STIL,
UGT1A1, USP40, ATG16L1, DNAJB3P, FAAHP1, SPX, RECQL, LDHB, PIK3R3, C1GALT1, DGKD, ETNK1, C2CD5, DIS3L2, CCDC91, CBL, PYROXD1, COPS8, CMAS, MIR920, NGEF
